# amygdala

Organism: Mus musculus
Source: TISSUES (Jensen lab), knowledge channel; confidence from 1 to 5
Aspect: BrendaTissueOBO

The one of the four basal ganglia in each cerebral hemisphere that is part of the limbic system and consists of an almond-shaped mass of gray matter in the anterior extremity of the temporal lobe.

Genes annotated directly (1):
- Arl6ip5 (ADP-ribosylation factor-like 6 interacting protein 5): confidence 4, UniProtKB-RC

Identifier: BTO:0001042
Parent terms: is a basal ganglion; part of limbic system; part of temporal lobe; part of avian pallium
